dopamine binding
Xenopus tropicalis, Gene Ontology annotations

Binding to dopamine, a catecholamine neurotransmitter formed by aromatic-L-amino-acid decarboxylase from 3,4-dihydroxy-L-phenylalanine.

Identifier: GO:0035240
Parent terms: is a cation binding; is a catecholamine binding
Aspect: molecular function
Evidence codes: IBA biological aspect of ancestor; IEA electronic annotation

Genes annotated directly (3):
- gpr143 (G protein-coupled receptor 143): enables, IEA; IBA
- gpr143l (G protein-coupled receptor 143 like): enables, IEA; IBA
- LOC100144286: enables, IBA
